Oligodendrocyte, Neocortex
Homo sapiens, CellMarker 2.0

Cell Ontology: CL:0000128
Papers: An atlas of cortical arealization identifies dynamic molecular signatures. Nature 2021 (PMID 34616070)
Tissue: Neocortex
Condition: normal

Marker genes (1):
- PDGFRA (platelet derived growth factor receptor alpha): experiment (PMID 34616070)
